lanosterol
Homo sapiens, Harmonizome dataset GeneRIF Biological Term Annotations

Set type: biological term
Association: gene-biological term associations from literature-supported statements describing functions of genes
Measurement: association by literature curation

Genes (7):
- CYP51A1 (cytochrome P450 family 51 subfamily A member 1)
- EPAS1 (endothelial PAS domain protein 1)
- FDFT1 (farnesyl-diphosphate farnesyltransferase 1)
- FOXO4 (forkhead box O4)
- HDAC3 (histone deacetylase 3)
- SREBF2 (sterol regulatory element binding transcription factor 2)
- YY1 (YY1 transcription factor)
